# L-aspartate biosynthetic process

Organism: Macaca mulatta
Source: Gene Ontology annotations
Aspect: biological process
Evidence codes: IBA biological aspect of ancestor; IEA electronic annotation

The chemical reactions and pathways resulting in the formation of aspartate, the anion derived from aspartic acid, 2-aminobutanedioic acid.

Genes annotated directly (3):
- ASPA (aspartoacylase): involved in, IEA
- GOT1 (glutamic-oxaloacetic transaminase 1): involved in, IBA
- GOT1L1 (glutamic-oxaloacetic transaminase 1 like 1): involved in, IBA

Identifier: GO:0006532
Synonyms: aspartate anabolism; aspartate biosynthesis; aspartate formation; aspartate synthesis
Parent terms: is a aspartate metabolic process; is a aspartate family amino acid biosynthetic process; is a dicarboxylic acid biosynthetic process
